# protein insertion into ER membrane by stop-transfer membrane-anchor sequence

Organism: Canis lupus familiaris
Source: Gene Ontology annotations
Aspect: biological process
Evidence codes: IBA biological aspect of ancestor; IEA electronic annotation

A process of protein insertion into the endoplasmic reticulum (ER) membrane in which stop-transfer membrane-anchor sequences become an ER membrane spanning helix.

Genes annotated directly (2):
- EMC8 (ER membrane protein complex subunit 8): involved in, IBA
- EMC9 (ER membrane protein complex subunit 9): involved in, IBA

Genes annotated directly: involved in, IEA (4):
- EMC3 (ER membrane protein complex subunit 3)
- EMC4 (ER membrane protein complex subunit 4)
- EMC6 (ER membrane protein complex subunit 6)
- WNK1 (WNK lysine deficient protein kinase 1)

Identifier: GO:0045050
Synonyms: protein insertion into endoplasmic reticulum membrane by stop-transfer membrane-anchor sequence; protein insertion into ER membrane, stop-transfer membrane-anchor sequence mediated; protein-endoplasmic reticulum insertion by stop-transfer membrane-anchor sequence; protein-ER insertion by stop-transfer membrane-anchor sequence; stop-transfer membrane-anchor sequence mediated protein insertion into ER membrane
Parent terms: is a protein insertion into ER membrane
